# chromatin organization

Organism: Candida parapsilosis CDC317
Source: Gene Ontology annotations
Aspect: biological process
Evidence codes: IEA electronic annotation

The assembly or remodeling of chromatin composed of DNA complexed with histones, other associated proteins, and sometimes RNA.

Genes annotated directly: acts upstream of or within, IEA (7):
SMC2, POL2, HTA3, EAF3, RAD6, HAT1, HDA1

Further genes annotated to more specific terms (44):
- CPAR2_502530 (transcription elongation factor)
- HST2 (histone deacetylase)
- CHL4 (Chl4p)
- SMC3 (cohesin subunit)
- ACT1 (actin)
- ESA1 (NuA4 histone acetyltransferase complex catalytic subunit)
- SNF2 (SWI/SNF catalytic subunit)
- HHO1 (histone)
- CPAR2_207660 (uncharacterized protein)
- SMC1 (cohesin subunit)
- HOS2 (histone deacetylase)
- CPAR2_108750 (chromatin-remodeling ATPase)
- CPAR2_107490 (uncharacterized protein)
- CPAR2_109360 (DNA-directed RNA polymerase II subunit RPB2)
- RRP6 (exosome nuclease subunit)
- HIR1 (Hir1p)
- HHT21 (Hht21p)
- CPAR2_502540 (uncharacterized protein)
- MCD1 (kleisin alpha)
- CPAR2_803900 (uncharacterized protein)
- CPAR2_106020 (uncharacterized protein)
- CDC68 (chromatin-remodeling protein)
- CPAR2_102190 (uncharacterized protein)
- RPD31 (histone deacetylase)
- HST3 (NAD-dependent histone deacetylase)
- CPAR2_402210 (histone demethylase)
- BDF1 (chromatin-binding protein)
- HSP90 (Hsp90 family chaperone)
- SPT5 (transcription elongation factor)
- CPAR2_105280 (uncharacterized protein)
- CPAR2_303230 (uncharacterized protein)
- POB3 (FACT complex subunit)
- CPAR2_601400 (deubiquitination module subunit)
- CPAR2_204010 (chromatin-remodeling ATPase)
- HHT2 (histone)
- ASH2 (Ash2p)
- CPAR2_501090 (uncharacterized protein)
- CPAR2_406860 (uncharacterized protein)
- SPT6 (chromatin-remodeling histone chaperone)
- ASF1 (nucleosome assembly factor)
- GCN5 (histone acetyltransferase)
- ARP8 (Arp8p)
- SIN3 (transcriptional regulator)
- YDJ1 (type I HSP40 co-chaperone)

Identifier: GO:0006325
Synonyms: chromatin organisation; establishment of chromatin architecture; establishment or maintenance of chromatin architecture
Parent terms: is a cellular component organization
Child terms with annotated genes: nucleosome assembly (3); chromatin remodeling (40); CENP-A containing chromatin assembly (7); heterochromatin organization (20); chromatin looping (3); nucleolar chromatin organization (2)
